Organism: Homo sapiens
Source: Harmonizome dataset ENCODE Transcription Factor Targets (part 2 of 3)
Set type: transcription factor
Association: target gene-transcription factor associations by binding of transcription factor near transcription start site of gene
Measurement: transcription factor DNA-binding by ChIP-seq

Genes, continued:
HSPH1, HTATSF1, HTR3A, HTR5A, HTRA2, HUS1, HUS1B, HYAL3, HYCC1, HYMAI, HYOU1, HYPK, IARS1, IBA57, IBTK, ICAM5, ICE1, ICE2, ID1, IDH3B, IDH3G, IDI1, IDO2, IDS, IER2,
IER5, IFI16, IFI27, IFI6, IFIH1, IFIT3, IFITM1, IFITM2, IFITM5, IFNGR1, IFNGR2, IFRD2, IFT122, IFT140, IFT172, IFT20, IFT27, IFT43, IFT46, IFT52, IFT56, IFT57, IFT74, IFT80, IFTAP,
IGDCC4, IGF1, IGF2BP3, IGF2R, IGFLR1, IGFN1, IGHMBP2, IGSF8, IK, IKBKB, IKBKE, IKBKG, IKZF5, IL10, IL10RA, IL11RA, IL18RAP, IL20RB, IL21, IL23A, IL2RB, IL33R, IL4, IL4R, IL5RA,
IL6, IL7, IL7R, ILF2, ILF3, ILK, ILKAP, ILRUN, IMMP1L, IMP3, IMP4, IMPDH2, INAFM1, INCENP, ING3, ING4, INHA, INHBE, INIP, INKA2, INO80, INO80E, INPP5A, INPP5B, INPP5K,
INSIG1, INSIG2, INSYN2B, INTS10, INTS12, INTS13, INTS14, INTS3, INTS4, INTS5, INTS7, INTS9, INVS, IPCEF1, IPMK, IPO11, IPO4, IPO7, IPPK, IQCC, IQCF2, IQCH, IQCN, IQGAP2, IQGAP3,
IRAG1-AS1, IRAG2, IRAK4, IREB2, IRF1, IRF2, IRF2BP1, IRF2BP2, IRF2BPL, IRGM, IRGQ, IRX5, ISCA1, ISCA2, ISCU, ISG15, ISG20, ISG20L2, ISL2, ISOC2, IST1, ISX, ISY1, ISY1-RAB43, ITCH,
ITFG1, ITFG2, ITGA2B, ITGA5, ITGAV, ITGB1, ITGB1BP2, ITGB3BP, ITPKC, ITPR1, ITPRIP, ITSN1, IVNS1ABP, IWS1, IYD, IZUMO1, JADE2, JARID2, JMJD6, JMY, JOSD1, JOSD2, JPT1, JUN, JUNB,
JUND, JUP, KAT5, KAT6A, KAT6B, KAT7, KAT8, KATNB1, KATNBL1, KATNIP, KAZN, KBTBD3, KBTBD6, KBTBD8, KCMF1, KCNAB2, KCNC3, KCND1, KCNG1, KCNH5, KCNJ16, KCNJ2, KCNK1, KCNK5, KCNMB3,
KCNQ1OT1, KCNQ3, KCNU1, KCTD16, KCTD2, KCTD20, KCTD21, KCTD5, KCTD7, KCTD9, KDELR2, KDM1A, KDM2A, KDM2B, KDM3A, KDM4B, KDM4C, KDM5A, KDM6A, KDM6B, KDM7A, KDM8, KEAP1, KGD4, KHDC4,
KHK, KHSRP, KIAA0408, KIAA0513, KIAA0586, KIAA1143, KIAA1549L, KICS2, KIF11, KIF14, KIF15, KIF18A, KIF1B, KIF20A, KIF20B, KIF22, KIF24, KIF2A, KIF2C, KIF4B, KIF5C, KIF7, KIF9, KIFAP3, KIFBP,
KIFC3, KISS1, KIZ, KLC1, KLC4, KLF10, KLF11, KLF13, KLF6, KLF7, KLF9, KLHDC10, KLHDC2, KLHDC3, KLHDC4, KLHDC7A, KLHDC8B, KLHL12, KLHL15, KLHL17, KLHL18, KLHL2, KLHL21, KLHL24, KLHL26,
KLHL27, KLHL28, KLHL32, KLHL4, KLHL40, KLHL5, KLHL6, KLHL7, KLK1, KLK12, KLK8, KLKP1, KLRC4, KLRC4-KLRK1, KMO, KMT2A, KMT2C, KMT2D, KMT2E, KMT5A, KMT5C, KNL1, KNTC1, KPNA1, KPNA2,
KPNA4, KPNA6, KPNB1, KPTN, KRABD1, KRCC1, KRIT1, KRR1, KRT13, KRT18, KRT2, KRT3, KRT39, KRT7, KRT79, KRT8, KRTAP10-4, KRTAP10-5, KRTAP10-6, KRTAP2-4, KTI12, KXD1, KYAT1, KYAT3, LAMP2,
LAMTOR1, LAMTOR3, LAMTOR4, LAMTOR5, LANCL2, LAP3, LAPTM4A, LAPTM4B, LAPTM5, LARP4, LARP7, LARS1, LAS1L, LASP1, LATS1, LBR, LCA5, LCLAT1, LCMT1, LCMT2, LCORL, LCP2, LDAH, LDB1, LDHA,
LDLR, LDLRAD1, LEAP2, LEKR1, LEMD2, LEMD3, LENG1, LENG8, LENG9, LEO1, LEPROTL1, LETM1, LETM2, LETMD1, LGALS12, LGALS13, LGALS8-AS1, LGR5, LHB, LHX3, LHX5, LIAS, LIG3, LIN37, LIN52,
LIN54, LIN7C, LINC00111, LINC00115, LINC00200, LINC00221, LINC00235, LINC00239, LINC00240, LINC00265, LINC00273, LINC00324, LINC00339, LINC00467, LINC00471, LINC00482, LINC00526, LINC00652, LINC01011, LINC01465, LINC01555, LINC02860, LINC02872, LINC02897, LINS1,
LIPC, LIPI, LIPT1, LIPT2, LLGL1, LLGL2, LLPH, LMAN1, LMAN2L, LMBR1, LMBR1L, LMBRD1, LMBRD2, LMF2, LMLN, LMNA, LMNB1, LMNTD1, LMO2, LMO4, LMTK2, LNPK, LNX1, LOC100126784, LOC100128164,
LOC100128239, LOC100128288, LOC100129518, LOC100129917, LOC100130849, LOC100131047, LOC100131289, LOC100131496, LOC100132356, LOC100133091, LOC100270746, LOC100270804, LOC100287042, LOC100287944, LOC100288069, LOC100288842, LOC100289230, LOC100289361, LOC100289511, LOC100289561, LOC100294362, LOC100379224, LOC100499484, LOC100505715, LOC100505782,
LOC100505795, LOC100506023, LOC100506083, LOC100506178, LOC100506469, LOC100506688, LOC100506713, LOC100506746, LOC100506801, LOC100506804, LOC100506844, LOC100507205, LOC100507217, LOC100507250, LOC100507346, LOC100507373, LOC100507377, LOC100507424, LOC100507462, LOC100507501, LOC100507537, LOC100507564, LOC100507577, LOC100630923, LOC143666,
LOC145783, LOC146481, LOC148413, LOC148696, LOC150776, LOC152225, LOC153684, LOC283335, LOC283922, LOC284648, LOC284865, LOC285074, LOC285627, LOC286059, LOC286367, LOC374443, LOC388553, LOC389705, LOC391322, LOC399715, LOC400548, LOC400958, LOC401052, LOC439994, LOC440600,
LOC441204, LOC441242, LOC441601, LOC442132, LOC554206, LOC642236, LOC642361, LOC642846, LOC642852, LOC643201, LOC643770, LOC644554, LOC644656, LOC644961, LOC645513, LOC645752, LOC646214, LOC646626, LOC647323, LOC648691, LOC652276, LOC653486, LOC653653, LOC727710, LOC728024,
LOC728613, LOC728739, LOC728752, LOC728989, LOC729506, LOC730159, LOC93622, LOH12CR2, LONP1, LONP2, LONRF1, LOXL3, LPAL2, LPCAT2, LPXN, LRCH4, LRIF1, LRIG2, LRP10, LRRC14, LRRC23, LRRC28, LRRC37A3, LRRC3C, LRRC40,
LRRC41, LRRC45, LRRC47, LRRC49, LRRC57, LRRC59, LRRC61, LRRC8A, LRRC8B, LRRCC1, LRRFIP2, LRRN4, LRRTM2, LRSAM1, LRTM1, LRTOMT, LSG1, LSM10, LSM12, LSM3, LSM4, LSMEM1, LTA4H, LTAP1, LTBP1,
LTN1, LTO1, LTV1, LUC7L, LUC7L2, LUZP1, LY86, LY96, LYAR, LYPD4, LYPLA2, LYPLAL1, LYRM1, LYRM4, LYRM7, LYSMD1, LYSMD3, LYST, LYZ, LYZL6, LZIC, LZTFL1, LZTR1, M6PR, MAB21L3,
MACC1, MACO1, MAD1L1, MAD2L1, MAD2L1BP, MAD2L2, MADD, MAEA, MAF, MAF1, MAFF, MAFG, MAFG-AS1, MAGEA12, MAGEB2, MAGED1, MAGI3, MAGOH, MAGOHB, MAGT1, MAK16, MALAT1, MALSU1, MAML1, MAMSTR,
MAN1B1, MAN2A1, MAN2C1, MANBAL, MANF, MANSC1, MAOA, MAP1B, MAP1LC3B, MAP1LC3B2, MAP1S, MAP2K1, MAP2K7, MAP3K10, MAP3K11, MAP3K12, MAP3K3, MAP3K7, MAP4, MAP4K1, MAPDA, MAPK13, MAPK14, MAPK1IP1L, MAPK6,
MAPK7, MAPK8IP3, MAPKAPK3, MAPKAPK5, MAPKAPK5-AS1, MAPRE1, MARCHF3, MARCHF5, MARCHF6, MARK3, MARS1, MASP1, MAST2, MAST4, MASTL, MATCAP1, MAU2, MAX, MBD4, MBD5, MBD6, MBIP, MBLAC2, MBNL2, MBOAT2,
MBOAT7, MBTPS1, MBTPS2, MCAM, MCCD1, MCF2L2, MCIDAS, MCM10, MCM2, MCM3, MCM4, MCM6, MCM8, MCMBP, MCRIP1, MCTS1, MCTS2, MDC1, MDH1, MDM2, MDM4, MDN1, MDP1, MEA1, MECR,
MED11, MED14, MED15, MED17, MED18, MED19, MED20, MED21, MED24, MED26, MED27, MED29, MED30, MED6, MED7, MED8, MED9, MEF2D, MEGF8, MEIS1, MELTF, MEN1, MEPCE, METAP1, METTL1,
METTL13, METTL14, METTL15, METTL18, METTL21A, METTL23, METTL25, METTL25B, METTL2A, METTL2B, METTL3, METTL4, METTL8, METTL9, MEX3A, MEX3B, MEX3C, MFAP1, MFGE8, MFN1, MFN2, MFSD11, MFSD12, MFSD2B, MGA,
MGAT2, MGME1, MGRN1, MIB2, MICAL2, MICALL1, MICOS10, MICOS10-NBL1, MICOS13, MIDEAS, MIF, MIF4GD, MIGA1, MIIP, MIMS1, MINDY1, MINDY2, MINDY4, MINPP1, MIOS, MIPEP, MIR1181, MIR1205, MIR1206, MIR1207,
MIR1208, MIR1234, MIR1282, MIR1284, MIR1286, MIR1293, MIR132, MIR1324, MIR1343, MIR142, MIR144, MIR1470, MIR148A, MIR148B, MIR153-2, MIR1538, MIR1539, MIR155, MIR181A2HG, MIR1908, MIR191, MIR1913, MIR194-1, MIR195, MIR21,
MIR212, MIR215, MIR218-2, MIR22HG, MIR30C1, MIR30E, MIR3128, MIR3134, MIR3143, MIR3148, MIR3153, MIR3160-1, MIR3160-2, MIR3175, MIR3178, MIR3180-5, MIR3184, MIR3188, MIR3190, MIR3191, MIR3193, MIR3198-2, MIR3199-1, MIR3199-2, MIR320A,
MIR335, MIR3610, MIR3615, MIR3646, MIR3651, MIR3652, MIR3654, MIR3655, MIR3656, MIR3661, MIR3662, MIR3667HG, MIR3678, MIR378D2, MIR3909, MIR3913-1, MIR3913-2, MIR3917, MIR3918, MIR3939, MIR423, MIR425, MIR4257, MIR4258, MIR4273,
MIR4280, MIR4301, MIR4313, MIR4322, MIR4427, MIR4434, MIR4435-1, MIR4435-2, MIR4439, MIR4441, MIR4442, MIR4453, MIR4453HG, MIR4466, MIR4469, MIR4479, MIR449A, MIR449B, MIR449C, MIR4510, MIR451A, MIR451B, MIR452, MIR4521, MIR4522,
MIR4530, MIR4645, MIR4647, MIR4658, MIR4659A, MIR4659B, MIR4665, MIR4666A, MIR4678, MIR4679-1, MIR4679-2, MIR4681, MIR4698, MIR4706, MIR4708, MIR4713, MIR4716, MIR4727, MIR4729, MIR4732, MIR4733, MIR4738, MIR4754, MIR4757, MIR4766,
MIR4781, MIR4784, MIR4803, MIR548B, MIR548F1, MIR548H2, MIR550A1, MIR550B1, MIR557, MIR570, MIR592, MIR595, MIR611, MIR623, MIR632, MIR636, MIR638, MIR639, MIR650, MIR658, MIR9-1, MIR9-3, MIR92B, MIR935, MIR942,
MIRLET7I, MIS12, MITD1, MIX23, MKKS, MKLN1, MKRN1, MKRN2, MKS1, MLEC, MLF1, MLF2, MLH1, MLKL, MLLT10P1, MLLT11, MLXIP, MMAB, MMACHC, MMADHC, MMGT1, MMUT, MNT, MOB1B, MOB4,
MOCS3, MON1B, MON2, MORC1, MORC3, MORF4L1, MORF4L2, MORN1, MOSPD2, MOSPD3, MOV10, MPC2, MPDU1, MPG, MPHOSPH8, MPI, MPND, MPV17, MPV17L2, MPZL3, MR1, MRE11, MRFAP1, MRGBP, MRM2,
MRM3, MROH8, MRPL1, MRPL12, MRPL13, MRPL18, MRPL19, MRPL2, MRPL20, MRPL21, MRPL23-AS1, MRPL24, MRPL30, MRPL32, MRPL36, MRPL37, MRPL39, MRPL4, MRPL40, MRPL45, MRPL45P2, MRPL46, MRPL47, MRPL48, MRPL49,
MRPL50, MRPL51, MRPL52, MRPL54, MRPL55, MRPL58, MRPS10, MRPS11, MRPS12, MRPS14, MRPS15, MRPS16, MRPS17, MRPS18C, MRPS21, MRPS22, MRPS23, MRPS26, MRPS27, MRPS28, MRPS30, MRPS33, MRPS7, MRRF, MRTFA,
MS4A3, MSANTD2, MSANTD4, MSI2, MSL3, MSL3B, MSMO1, MSRB1, MST1, MST1P2, MSTO1, MSTO2P, MTBP, MTCH1, MTCH2, MTDH, MTERF1, MTF1, MTF2, MTFP1, MTFR2, MTG2, MTHFD1, MTHFD2, MTHFR,
MTHFSD, MTM1, MTMR1, MTMR12, MTMR4, MTMR9, MTO1, MTOR, MTR, MTRES1, MTREX, MTRF1L, MTRFR, MTRR, MTTP, MTURN, MTX1, MTX2, MUC1, MUCL1, MUL1, MUS81, MVB12A, MVD, MVK,
MXD1, MXD4, MYADM, MYBPC2, MYBPHL, MYD88, MYDGF, MYEOV, MYG1, MYH10, MYH9, MYL12A, MYL6, MYL6B, MYLIP, MYNN, MYO18A, MYO19, MYO1C, MYO9B, MYOM1, MYSM1, MZT2A, MZT2B, N4BP1,
N4BP2L2, NAA11, NAA35, NAA38, NAA40, NAA50, NAA80, NABP1, NABP2, NADK2, NAF1, NAGLU, NAIF1, NAMPT, NANP, NAP1L1, NAP1L4, NAPA, NAPB, NAPSA, NARF, NARS1, NARS2, NASP, NAT10,
NAT14, NAT8B, NBAS, NBEAL1, NBN, NBPF1, NBPF10, NBPF15, NBR1, NBR2, NCAPD2, NCAPG, NCAPH2, NCBP1, NCBP2, NCEH1, NCF2, NCK1, NCKAP1L, NCOA3, NCOA7, NCOR1, NCR1, NCR3LG1, NCRUPAR,
NCSTN, NDC1, NDC80, NDEL1, NDOR1, NDRG1, NDRG2, NDUFA10, NDUFA11, NDUFA13, NDUFA2, NDUFA3, NDUFA5, NDUFA6, NDUFA7, NDUFAB1, NDUFAF1, NDUFAF3, NDUFAF5, NDUFAF6, NDUFAF7, NDUFAF8, NDUFB11, NDUFB2, NDUFB5,
NDUFB6, NDUFB7, NDUFB9, NDUFC2, NDUFC2-KCTD14, NDUFS1, NDUFS5, NDUFS6, NDUFS7, NDUFV1, NDUFV2, NDUFV3, NEAT1, NECAP1, NECTIN2, NEDD1, NEDD4, NEFH, NEK1, NEK2, NEK4, NEK7, NELFA, NEMP1, NENF,
NEU1, NEU3, NEURL1, NF1, NF2, NFAT5, NFATC2IP, NFE2L1, NFE2L2, NFIA, NFIL3, NFKB2, NFKBIB, NFKBID, NFKBIL1, NFKBIZ, NFS1, NFX1, NFXL1, NFYA, NFYC, NGDN, NGLY1, NHERF1, NHLH1,
NHLRC3, NHLRC4, NHP2, NIBAN1, NICN1, NIF3L1, NIFK, NINJ1, NIP7, NIPA2, NIPAL3, NIPBL, NIT1, NIT2, NKAP, NKAPP1, NKIRAS1, NKIRAS2, NKRF, NKTR, NLK, NLRP2, NLRP6, NMD3, NME1,
NME1-NME2, NME6, NME7, NMI, NMNAT1, NMRAL1, NMRAL2P, NMT1, NMU, NNMT, NOA1, NOAZFP, NOC2L, NOC4L, NOD2, NOL10, NOL11, NOL6, NOLC1, NOP10, NOP14, NOP14-AS1, NOP16, NOP53, NOP58,
NOP9, NOPCHAP1, NOSIP, NOTCH2NLA, NPAT, NPC2, NPHP1, NPHP4, NPM3, NPPA-AS1, NPRL2, NR1D1, NR1D2, NR1H2, NR1H3, NR1I3, NR2C1, NR2C2AP, NR2F1, NR3C2, NR4A2, NR4A3, NR6A1, NRAS, NRBF2,
NRDC, NRDE2, NRIP1, NRIP2, NRIP3, NSA2, NSD3, NSDHL, NSFL1C, NSL1, NSMCE1, NSMCE2, NSMCE3, NSMF, NSRP1, NSUN4, NSUN5, NSUN6, NT5C2, NT5C3A, NT5M, NTAN1, NTHL1, NTMT1, NTMT2,
NTRK1, NUBP2, NUBPL, NUCB1, NUCKS1, NUDC, NUDCD1, NUDCD2, NUDT1, NUDT12, NUDT15, NUDT16L2P, NUDT18, NUDT19, NUDT2, NUDT21, NUDT3, NUF2, NUFIP1, NUFIP2, NUMA1, NUMB, NUP107, NUP133, NUP153,
NUP155, NUP160, NUP188, NUP205, NUP210L, NUP214, NUP35, NUP37, NUP42, NUP54, NUP88, NUP98, NUS1, NUSAP1, NVL, NXF1, NXT1, OARD1, OAT, OAZ1, OBSL1, OCEL1, OCIAD1, ODAD1, ODAD3,
ODAD4, ODF2L, ODF4, ODR4, OFD1, OGA, OGDH, OGFOD1, OGFOD2, OGT, OIP5, OIP5-AS1, OLFML3, OLMALINC, OPA3, OPN4, OR10A3, OR10A6, OR2A5, OR2AE1, OR2T33, OR4K17, OR4K5, OR51B5, OR51T1,
OR52A1, OR52A5, OR52B4, OR52B6, OR52E2, OR52H1, OR52N2, OR5AU1, OR5T1, OR6M1, OR6V1, OR7A10, OR8A1, OR8B12, OR8B2, OR8B8, OR8D4, OR8G2P, OR8G5, ORAI3, ORC1, ORC3, ORC4, ORC5, ORC6,
ORMDL2, ORMDL3, OS9, OSBP, OSBPL11, OSBPL2, OSBPL3, OSBPL8, OSBPL9, OSCAR, OSCP1, OSER1, OSGEP, OSGEPL1, OSMR, OST4, OSTC, OTUB2, OTUD1, OTUD3, OTUD5, OTUD6B, OTULIN, OTX1, OVCA2,
OXA1L, OXCT1, OXNAD1, OXSM, OXSR1, P2RX1, P2RX4, P2RX6, P2RX6P, P2RX7, P2RY14, P2RY4, P4HB, P4HTM, PA2G4, PA2G4P4, PAAF1, PABIR1, PABIR3, PABPC1, PABPN1, PACRG, PACRGL, PACSIN2, PADI6,
PAF1, PAFAH1B2, PAFAH2, PAGR1, PAIP2, PAIP2B, PAK1, PAK1IP1, PALB2, PAN2, PANK1, PANK3, PANX1, PAPOLA, PAPSS2, PAQR3, PAQR6, PAQR7, PAQR8, PARD6A, PARD6B, PARK7, PARN, PARP2, PARP4,
PARP6, PARPBP, PARS2, PARVA, PASK, PATL1, PAX6-AS1, PAXBP1, PBRM1, PC, PCBP1, PCBP1-AS1, PCBP2, PCDH10, PCDHB2, PCED1B, PCF11, PCGF5, PCIF1, PCK1, PCK2, PCLAF, PCM1, PCNA, PCNA-AS1,
PCNP, PCNT, PCNX2, PCNX3, PCNX4, PCOTH, PCSK4, PCSK9, PCYT2, PDAP1, PDCD10, PDCD11, PDCD2, PDCD4, PDCD6, PDCD7, PDCL, PDCL3, PDE12, PDE3B, PDE4A, PDE6D, PDE7A, PDE8A, PDHA1,
PDHX, PDIA3, PDIA4, PDIA6, PDK1, PDK3, PDP1, PDPR, PDRG1, PDSS2, PDXDC1, PDXK, PDXP, PDZD7, PDZD8, PDZD9, PDZK1, PEAK1, PEAR1, PEF1, PELI1, PELI2, PELP1, PEMT, PER1,
PER3, PET100, PEX1, PEX10, PEX11B, PEX11G, PEX12, PEX14, PEX2, PEX26, PEX3, PEX5, PFAS, PFDN1, PFDN2, PFDN5, PFKFB2, PFKFB4, PGAP2, PGBD4, PGC, PGD, PGGT1B, PGK1, PGM2,
PGM2L1, PGPEP1, PGRMC2, PHACTR3, PHACTR4, PHB1, PHB2, PHC2, PHF1, PHF10, PHF12, PHF13, PHF14, PHF20, PHF20L1, PHF23, PHF2P1, PHF5A, PHF6, PHF7, PHF8, PHGDH, PHIP, PHKA1, PHKB,
PHKG2, PHLDB1, PHLDB3, PHLPP1, PHOSPHO2, PHOSPHO2-KLHL23, PHTF2, PI4K2A, PI4KA, PI4KB, PIAS4, PICALM, PIF1, PIGA, PIGB, PIGC, PIGF, PIGG, PIGH, PIGL, PIGT, PIGU, PIGW, PIH1D1, PIK3C3,
PIK3CA, PIK3CG, PIK3IP1, PIK3R4, PIKFYVE, PILRB, PIM1, PIM2, PIN1, PINX1, PIP4P1, PIP5K1C, PIP5KL1, PITHD1, PITPNA, PITPNB, PITRM1, PJA2, PKD1, PKIB, PKN2, PKNOX1, PLA2G12A, PLA2G15, PLA2G2A,
PLA2G2C, PLA2G4F, PLA2G6, PLAA, PLAAT3, PLAAT5, PLAGL1, PLAT, PLAU, PLAUR, PLBD1, PLCB2, PLD1, PLD3, PLEKHA3, PLEKHA6, PLEKHA8, PLEKHA8P1, PLEKHB1, PLEKHB2, PLEKHF2, PLEKHG2, PLEKHH1, PLEKHH2, PLEKHH3,
PLEKHJ1, PLEKHM1P1, PLIN3, PLK4, PLOD3, PLRG1, PLSCR1, PLSCR2, PLTP, PM20D2, PMCH, PMF1, PMF1-BGLAP, PMFBP1, PMM2, PMPCA, PMS2, PMS2P1, PMS2P3, PMS2P4, PMVK, PNCK, PNISR, PNKD, PNKP,
PNMA2, PNMA8A, PNN, PNO1, PNPLA1, PNPLA2, PNPLA4, PNPLA6, PNPO, PNPT1, PNRC1, PNRC2, POC1A, POC1B, POC1B-GALNT4, POC5, PODNL1, POFUT2, POFUT4, POGK, POGLUT3, POGZ, POLA1, POLB, POLD2,
POLD3, POLD4, POLDIP2, POLDIP3, POLE3, POLG, POLK, POLL, POLM, POLR1A, POLR1E, POLR1F, POLR1G, POLR1H, POLR2A, POLR2B, POLR2C, POLR2E, POLR2H, POLR2J4, POLR2K, POLR2M, POLR3B, POLR3D, POLR3E,
POLR3G, POLRMT, POM121, POM121C, POMZP3, POP4, POP5, POP7, POT1, PPA1, PPAN, PPAN-P2RY11, PPARD, PPARGC1B, PPBPP2, PPFIA1, PPFIA3, PPFIBP1, PPHLN1, PPIA, PPIB, PPIG, PPIH, PPIL2, PPIL3,
PPIL4, PPM1A, PPM1B, PPM1D, PPM1K, PPME1, PPOX, PPP1CB, PPP1R12A, PPP1R12B, PPP1R12C, PPP1R13L, PPP1R15A, PPP1R15B, PPP1R16B, PPP1R21, PPP1R27, PPP1R35, PPP1R37, PPP1R3D, PPP1R3E, PPP1R3F, PPP1R7, PPP1R8, PPP2CA,
PPP2R1A, PPP2R2A, PPP2R2D, PPP2R3B, PPP2R3C, PPP2R5A, PPP2R5B, PPP2R5D, PPP2R5E, PPP3CB, PPP3R1, PPP4C, PPP4R3A, PPP4R3B, PPP6C, PPP6R1, PPP6R3, PPRC1, PPWD1, PQBP1, PRADC1, PRAME, PRC1, PRCC, PRCP,
PRDM10, PRDM10-DT, PRDM11, PRDM15, PRDM2, PRDM4, PRDX5, PRDX6, PRECSIT, PREPL, PRKAA1, PRKAB1, PRKACA, PRKAG1, PRKAR1A, PRKAR1B, PRKCE, PRKCQ, PRKCSH, PRKDC, PRKN, PRKRIP1, PRMT1, PRMT3, PRMT5,
PRMT9, PROKR1, PRORP, PROS1, PROSER1, PROSER2, PROSER3, PROX1, PROX2, PRP4K, PRPF19, PRPF31, PRPF38A, PRPF38B, PRPF4, PRPF40A, PRPF6, PRPF8, PRPS1, PRPSAP1, PRPSAP2, PRR11, PRR13, PRR14, PRR9,
PRRC2C, PRRG2, PRRX1, PRSS27, PRTFDC1, PRUNE1, PRXL2C, PSD4, PSEN2, PSENEN, PSIP1, PSKH1, PSMA1, PSMA2, PSMA3-AS1, PSMA5, PSMB1, PSMB2, PSMB3, PSMB4, PSMB5, PSMB6, PSMB7, PSMB8, PSMC1,
PSMC2, PSMC3, PSMC3IP, PSMC4, PSMC5, PSMC6, PSMD10, PSMD11, PSMD12, PSMD13, PSMD14, PSMD3, PSMD5, PSMD7, PSMD8, PSMD9, PSME3, PSME3IP1, PSME4, PSMG3, PSMG4, PSPH, PSRC1, PSTK, PTBP1,
PTBP3, PTCD2, PTCD3, PTDSS2, PTGDR2, PTGER1, PTGES3, PTGR1, PTGR2, PTGR3, PTK2, PTMA, PTOV1, PTP4A1, PTPN1, PTPN11, PTPN22, PTPN23, PTPN4, PTPN7, PTPRC, PTPRCAP, PTPRO, PTPRS, PTPRU,
PTRH1, PTRH2, PUF60, PUM3, PURB, PURG, PUS3, PUS7L, PUSL1, PWP1, PWWP2A, PXMP4, PXT1, PYROXD1, QPCT, QPCTL, QRICH1, QSER1, QSOX1, QSOX2, QTRT2, R3HCC1L, R3HDM1, R3HDM2, RAB11A,
RAB11B, RAB11FIP1, RAB11FIP3, RAB18, RAB1A, RAB20, RAB21, RAB28, RAB2B, RAB30, RAB33A, RAB34, RAB3A, RAB3GAP1, RAB3GAP2, RAB40B, RAB40C, RAB42, RAB4B, RAB4B-EGLN2, RAB5A, RAB5B, RAB5C, RAB5IF, RAB6A,
RAB6C, RAB6D, RAB7A, RAB8A, RAB8B, RABAC1, RABEP2, RABGAP1, RABGAP1L, RABGEF1, RABGGTB, RABL3, RAC2, RACGAP1, RAD1, RAD18, RAD21, RAD21-AS1, RAD23A, RAD50, RAD51, RAD51AP2, RAD51B, RAD51C, RAD52,
RAD54L, RADIL, RAE1, RAET1K, RAI1, RALA, RALBP1, RALGAPA1, RALGAPA2, RALGAPB, RALGPS2, RAN, RANBP1, RANBP10, RANBP2, RANBP3L, RANBP6, RANBP9, RANGAP1, RAP1B, RAP2B, RAPGEF6, RARA, RARB, RARS2,
RASA4CP, RASGRP2, RASGRP3, RASSF3, RASSF5, RB1, RB1CC1, RBAK, RBAK-RBAKDN, RBBP4, RBBP5, RBBP6, RBFA, RBIS, RBKS, RBL2, RBM10, RBM12, RBM14, RBM14-RBM4, RBM15, RBM15B, RBM18, RBM19, RBM22

Gene set: ATF1
activating transcription factor 1. This gene encodes an activating transcription factor, which belongs to the ATF subfamily and bZIP (basic-region leucine zipper) family. It influences cellular physiologic processes by regulating the expression of downstream target genes, which are related to growth, survival, and other cellular activities. This protein is phosphorylated at serine 63 in its kinase-inducible domain by serine/threonine kinases, cAMP-dependent protein kinase A, calmodulin-dependent protein kinase I/II, mitogen- and stress-activated protein kinase and cyclin-dependent kinase 3 (cdk-3). Its phosphorylation enhances its transactivation and transcriptional activities, and enhances cell transformation. Fusion of this gene and FUS on chromosome 16 or EWSR1 on chromosome 22 induced by translocation generates chimeric proteins in angiomatoid fibrous histiocytoma and clear cell sarcoma. This gene has a pseudogene on chromosome 6. [provided by RefSeq, Aug 2010] (NCBI Entrez Gene Database, 466)
Link: http://www.ncbi.nlm.nih.gov/gene/466
